Organism: Homo sapiens
Source: Enrichr
Each entry lists genes whose proteins contain a domain or belong to a family.

## BIR
Genes: XIAP, BIRC5, BIRC6, BIRC7, BIRC8, BIRC2, NAIP, BIRC3

## ERAP1 C
Genes: ENPEP, ANPEP, ERAP1, LVRN, ERAP2, LNPEP, TRHDE, NPEPPS

## tRNA anti-codon
Genes: DARS1, NARS2, KARS1, STN1, NARS1, NABP2, RPA1, DARS2

## tRNA-synt 2
Genes: DARS1, NARS2, KARS1, NARS1, DARS2

## 2OG-FeII Oxy 2
Genes: ALKBH3, ALKBH6, ALKBH5, ALKBH2, ALKBH1, ALKBH8, ALKBH7

## PKD
Genes: PKD1, PMEL, GPNMB, PKD1L1, SORCS2, SORCS1, SORCS3

## Endonuclease NS
Genes: ENDOG, ENPP1, ENPP3, ENDOD1, ENPP2, EXOG

## FOLN
Genes: SPARC, FST, SPARCL1, FSTL1, FSTL3

## DTC
Genes: DTX3L, DTX1, DTX2, DTX3, DTX4

## Arfaptin
Genes: ICA1L, PICK1, ARFIP2, ARFIP1, ICA1

## RAWUL
Genes: RNF2, PCGF5, RING1, PCGF3, PCGF1, PCGF2, BMI1

## Tub
Genes: TUB, TULP4, TULP3, TULP2, TULP1

## Glutaredoxin
Genes: GRXCR1, TXNRD3, GLRX5, TXNRD1, GLRX2, GLRX3, GLRX

## Pepdidase M14 N
Genes: AGBL5, AGTPBP1, AGBL2, AGBL1, AGBL4, AGBL3

## Rad51
Genes: RAD51C, RAD51B, RAD51, RAD51D, XRCC3, DMC1, XRCC2

## DED
Genes: CASP8, CASP10, CFLAR, PEA15, FADD, DEDD2, DEDD

## WSC
Genes: PKD1, WSCD1, WSCD2, KREMEN2, KREMEN1

## IN DBD C
Genes: ERVK-6, ERVK-11, HERVK_113, ERVK-7, ERVK-10, ERVK-8, ERVK-25, ERVK-19

## Pyr redox dim
Genes: GSR, TXNRD3, TXNRD2, TXNRD1, DLD

## zf-RING 5
Genes: RNF212, NHLRC1, RNF152, TRIM28, CCNB1IP1

## DOMON
Genes: MOXD1, FRRS1, DBH, FRRS1L, MOXD2P

## UPA
Genes: UNC5B, UNC5C, UNC5CL, UNC5A, UNC5D

## SRF-TF
Genes: MEF2B, MEF2A, MEF2D, MEF2C, SRF

## CHCH
Genes: CHCHD5, NDUFA8, CHCHD4, COX19, CHCHD10, CHCHD1, CHCHD2

## RNase PH
Genes: EXOSC8, EXOSC7, EXOSC6, PNPT1, EXOSC5, EXOSC9, EXOSC4

## RNase PH C
Genes: EXOSC8, EXOSC7, PNPT1, EXOSC5, EXOSC9, EXOSC4

## PHR
Genes: BTBD2, BTBD1, MYCBP2, BTBD3, BTBD6

## CUT
Genes: CUX2, ONECUT3, SATB1, SATB2, CUX1, ONECUT1, ONECUT2

## Abhydrolase 3
Genes: AADACL3, AADACL4, NCEH1, LIPE, AFMID, AADAC, AADACL2

## Nore1-SARAH
Genes: RASSF1, RASSF2, RASSF3, RASSF4, RASSF5, RASSF6

## S1
Genes: PNPT1, SUPT6H, DHX8, PDCD11, SRBD1, POLR2G, ZCCHC17, EIF2S1

## SMC N
Genes: SMC4, SMC1B, SMC1A, SMC5, SMC2, SMC3

## SMC hinge
Genes: SMCHD1, SMC4, SMC1B, SMC1A, SMC2, SMC3

## ArgoL1
Genes: PIWIL2, AGO4, AGO2, AGO3, AGO1, PIWIL1

## DNA pol A exo1
Genes: EXD2, EXD3, EXOSC10, WRN, EXD1

## Inhibitor I29
Genes: CTSL, CTSK, CTSH, CTSW, CTSF, CTSV, CTSS

## DUF3398
Genes: DOCK7, DOCK11, DOCK6, DOCK10, DOCK9, DOCK8

## STAT bind
Genes: STAT5B, STAT1, STAT2, STAT3, STAT4, STAT6, STAT5A

## PP-binding
Genes: ALDH1L2, ALDH1L1, AASDH, FASN, NDUFAB1

## AA permease C
Genes: SLC7A14, SLC7A1, SLC7A2, SLC7A3, SLC7A4


Collection: Pfam Domains 2019
